# Wolfram syndrome

Organism: Xenopus tropicalis
Source: Alliance of Genome Resources disease annotations
Evidence codes: IEA electronic annotation

A syndrome that is characterized by diabetes mellitus, optic atrophy, and deafness.

Associated genes (1):
- wfs1 (Wolfram syndrome 1 (wolframin)): implicated via orthology, IEA based on WFS1 (Hsa)

Further genes annotated to more specific terms (1):
- cisd2 (CDGSH iron sulfur domain 2)

Identifier: DOID:10632
Synonyms: diabetes insipidus and mellitus with optic atrophy and deafness; diabetes insipidus, diabetes mellitus, optic atrophy, and deafness; DIDMOAD; DIDMOAD syndrome; DIDMOADUD; WFS
Parent terms: is a Deaf-Blind Disorders; is a Hereditary Optic Atrophies; is a diabetes insipidus; is a type 1 diabetes mellitus
Child terms with annotated genes: autosomal dominant Wolfram syndrome (1); Wolfram syndrome 1 (1); Wolfram syndrome 2 (1)
